GO term: negative regulation of melanin biosynthetic process
Species: Bos taurus
Database: Gene Ontology annotations
Description: Any process that stops, prevents, or reduces the frequency, rate or extent of the chemical reactions and pathways resulting in the formation of melanin.
Identifier: GO:0048022
Synonyms: down regulation of melanin biosynthetic process; down-regulation of melanin biosynthetic process; downregulation of melanin biosynthetic process; negative regulation of melanin anabolism; negative regulation of melanin biosynthesis; negative regulation of melanin formation
Parent terms: is a regulation of melanin biosynthetic process; is a negative regulation of secondary metabolite biosynthetic process
Regulates: negatively regulates melanin biosynthetic process
Aspect: biological process
Evidence codes: IEA electronic annotation; ISS sequence or structural similarity

Genes annotated directly (3):
- MFSD12 (major facilitator superfamily domain containing 12): involved in, IEA
- RAPGEF2 (Rap guanine nucleotide exchange factor 2): involved in, ISS
- WNT5A (Wnt family member 5A): involved in, IEA
